Regulator: ING3 (inhibitor of growth family member 3)
Species: Homo sapiens
Database: RegNetwork

Targets (2):
- NR1H2 (nuclear receptor subfamily 1 group H member 2)
- NR1H3 (nuclear receptor subfamily 1 group H member 3)
